Organism: Mus musculus
Source: Gene Ontology annotations
Aspect: biological process
Evidence codes: IEA electronic annotation; IGI genetic interaction; ISO sequence orthology; ISS sequence or structural similarity

Genes annotated directly (3):
- Nlrp12 (NLR family, pyrin domain containing 12): involved in, IEA; ISO
- Peli3 (pellino 3): acts upstream of or within, IGI with Tlr3 PMID:23042151
- Sigirr (single immunoglobulin and toll-interleukin 1 receptor (TIR) domain): involved in, ISS; IEA; ISO

GO term: negative regulation of Toll signaling pathway
Any process that stops, prevents, or reduces the frequency, rate or extent of the Tl signaling pathway.
Identifier: GO:0045751
Synonyms: down regulation of Toll signaling pathway; down-regulation of Toll signaling pathway; downregulation of Toll signaling pathway; negative regulation of Tl signaling pathway; negative regulation of Tl signalling pathway
Parent terms: is a regulation of Toll signaling pathway; is a negative regulation of signal transduction
Regulates: negatively regulates Toll signaling pathway
